Organism: Homo sapiens
Source: Rat Genome Database disease ontology annotations
Evidence codes: IAGP association of genotype and phenotype; IEP expression pattern

Genes annotated directly (3):
- HLA-B (major histocompatibility complex, class I, B): IEP PMID:1752149
- KCNJ18 (potassium inwardly rectifying channel subfamily J member 18): IAGP from ClinVar; IAGP from ClinVar PMID:25741868 | susceptibility, IAGP from OMIM
- CACNA1S (calcium voltage-gated channel subunit alpha1 S): IAGP from ClinVar; IAGP from ClinVar PMID:10074484; IAGP from ClinVar PMID:10590402; 10 more | susceptibility, IAGP from OMIM

Disease: Thyrotoxic Periodic Paralysis
A rare condition featuring recurrent episodes of skeletal muscle weakness that occurs only in people with high thyroid hormone levels (thyrotoxicosis).
Identifier: DOID:9006927
Synonyms: TTPP1; TTPP2; TTPP3
Parent terms: is a hypokalemic periodic paralysis; is a thyrotoxicosis
